Pineocytoma
Homo sapiens, Enrichr library Rare Diseases AutoRIF Gene Lists

Set type: genes associated with a disease
Resource: https://amp.pharm.mssm.edu/geneshot/

Genes (145):
FAS, PSD, CYP3A5, HPR, AFP, CGA, RAN, RB1, TUBB3, TERT, MYCN, PRKN, HDC, CD24, MLANA, CHM, PTEN, APC, TEP1, CRX, PTPRS, RFX3, PAM, C5, SPDEF,
KY, CD4, MOS, FOXJ1, STAR, BCR, OPN4, EFS, REN, FASLG, C6, YWHAB, MIP, CA1, FAP, TFAP2C, MST1, TSC1, CD34, PCDHGA3, HOXD13, MSC, GPI, SYP, ALPP,
SMARCB1, OLIG2, MGMT, ADORA1, EPCAM, CEACAM5, OSCAR, CADPS, PPID, TTF1, CSK, KRT8, CDKN2B, MBP, BAX, POR, MDM2, TAT, MYC, LIAS, GPC3, CPM, ABO, PHOX2B, CD68,
MKI67, EGF, SOX4, IDH1, NEB, POU5F1, CD99, PRL, GFAP, TP53, TFAP2A, MAP2, OAT, CD163, KRT18, CRP, CD14, DICER1, UNG, PCNA, SST, GAN, CTNNB1, ACE, AIDA,
SCGN, TRH, CA2, ATRX, CYP3A4, CA4, PKD2, COIL, NSF, ARID1A, SNCA, CDH1, POMC, BRAF, POU4F2, AANAT, NES, MTOR, SRI, PTER, DROSHA, TCF3, MIB1, KDM5C, CDKN2A,
PRAME, IKZF3, KIT, SP1, NF1, RGS16, MAL, CRB3, OR4C12, TTR, ALK, MOK, NIBAN1, P2RY2, TPR, PGP, IGFBP3, BCL2, ADRB2, SALL4
